# GO0042169 sh2 domain binding

Organism: Mus musculus
Source: miEAA, miRWalk GO mature

microRNAs (23):
mmu-let-7b-5p, mmu-miR-136-5p, mmu-miR-145a-5p, mmu-miR-15a-5p, mmu-miR-17-5p, mmu-miR-181a-5p, mmu-miR-190a-5p, mmu-miR-223-3p, mmu-miR-24-3p, mmu-miR-26a-5p, mmu-miR-297a-5p, mmu-miR-301b-3p, mmu-miR-30e-5p, mmu-miR-324-3p, mmu-miR-340-5p, mmu-miR-34b-5p, mmu-miR-375-3p, mmu-miR-425-5p, mmu-miR-451a, mmu-miR-541-5p, mmu-miR-758-3p, mmu-miR-7b-5p, mmu-miR-9-5p
